# Promethazine

Organism: Homo sapiens
Source: Harmonizome dataset HMDB Metabolites of Enzymes
Set type: metabolite
Association: protein-metabolite associations by manual literature curation
Measurement: association by literature curation

A tertiary amine that is a substituted phenothiazine in which the ring nitrogen at position 10 is attached to C-3 of an N,N-dimethylpropan-2-amine moiety. (Chemical Entities of Biological Interest Ontology, CHEBI_8461)

Genes (14):
- ABCB1 (ATP binding cassette subfamily B member 1)
- ADRA1A (adrenoceptor alpha 1A)
- CALM1 (calmodulin 1)
- CHRM1 (cholinergic receptor muscarinic 1)
- CHRM2 (cholinergic receptor muscarinic 2)
- CHRM3 (cholinergic receptor muscarinic 3)
- CHRM4 (cholinergic receptor muscarinic 4)
- CHRM5 (cholinergic receptor muscarinic 5)
- CYP2B6 (cytochrome P450 family 2 subfamily B member 6)
- CYP2C9 (cytochrome P450 family 2 subfamily C member 9)
- CYP2D6 (cytochrome P450 family 2 subfamily D member 6 (gene/pseudogene))
- DRD2 (dopamine receptor D2)
- HRH1 (histamine receptor H1)
- HTR2A (5-hydroxytryptamine receptor 2A)

Link: http://www.hmdb.ca/metabolites/HMDB15202
